Inh L2-5 PVALB HHIPL1 - Brain
Homo sapiens, Enrichr library HuBMAP ASCTplusB augmented 2022

Set type: marker genes of a cell type
Resource: https://hubmapconsortium.github.io/ccf-asct-reporter/

Genes (103):
RBMS2, ACO1, PEX13, WDR3, ATL3, STYX, CPSF2, MOB1A, PAWR, DCAF13, SCAF11, RBMS1, SLC9D1, BET1, AC013461.1, SPPL2A, ADAMTS20, FKBP14, SLC35D1, YES1, HAT1, CLPX, PDLIM5, SNAP23, ICE2,
SIN3A, CUL4A, IGF2R, SLC30A6, PGM3, SNAPC1, UBXN4, RAP1B, ANO6, FAM111A, NCOA3, LNX2, NEK9, CAPN2, PCYT1A, C1GALT1, PAPOLA, IPO8, PRORP, VCL, PDS5A, ERAP1, NECAP2, NSUN2, PHLDB2,
KCTD9, COPB2, GINM1, HPS5, G3BP1, ANKLE2, PRKAA1, DPY19L4, MDFIC, PLOD2, ARNT, CLINT1, ACAP2, TWSG1, PDSS2, HUS1, GXYLT1, TBC1D1, IFT56, DENND6A, BNIP2, SEC23IP, SPTY2D1, MGST1, MIER1,
SNTB2, TMOD3, CD109, LEPROT, LARP4, FAM91A1, SLFN5, YME1L1, RMDN1, DCAF10, CD2AP, ADAMTS17, AP4E1, TMEM64, S100PBP, SS18, MCCC2, OTULIN, ASPH, CAST, VIRMA, EIF2AK4, DUSP11, CDC73, KLHL27,
PPP2R1B, MFN1, COG5
